Phenotype: vegetative growth: increased rate (1,4-dithiothreitol)
Species: Saccharomyces cerevisiae S288C
Database: Saccharomyces Genome Database phenotype annotations
Parent terms: is a vegetative growth: increased rate

Genes whose perturbation gives this phenotype (80):
- YNCK0003W (tRNA-Asn): null, systematic mutation set, SCD (0.67% Bacto-yeast nitrogen base w/o amino acids 2% gluc PMID:24453985
- YNCJ0002C (tRNA-Glu): null, systematic mutation set, SCD (0.67% Bacto-yeast nitrogen base w/o amino acids 2% gluc PMID:24453985
- YNCM0024W (tRNA-Asp): null, systematic mutation set, SCD (0.67% Bacto-yeast nitrogen base w/o amino acids 2% gluc PMID:24453985
- SUF11 (tRNA-Pro): null, systematic mutation set, SCD (0.67% Bacto-yeast nitrogen base w/o amino acids 2% gluc PMID:24453985
- YNCN0007W (tRNA-Leu): null, systematic mutation set, SCD (0.67% Bacto-yeast nitrogen base w/o amino acids 2% gluc PMID:24453985
- YNCK0016W (tRNA-Leu): null, systematic mutation set, SCD (0.67% Bacto-yeast nitrogen base w/o amino acids 2% gluc PMID:24453985
- YNCC0001C (tRNA-Glu): null, systematic mutation set, SCD (0.67% Bacto-yeast nitrogen base w/o amino acids 2% gluc PMID:24453985
- SUP51 (tRNA-Leu): null, systematic mutation set, SCD (0.67% Bacto-yeast nitrogen base w/o amino acids 2% gluc PMID:24453985
- YNCB0001W (tRNA-Leu): null, systematic mutation set, SCD (0.67% Bacto-yeast nitrogen base w/o amino acids 2% gluc PMID:24453985
- YNCM0010W (tRNA-Glu): null, systematic mutation set, SCD (0.67% Bacto-yeast nitrogen base w/o amino acids 2% gluc PMID:24453985
- YNCN0009W (tRNA-Pro): null, systematic mutation set, SCD (0.67% Bacto-yeast nitrogen base w/o amino acids 2% gluc PMID:24453985
- YNCK0014W (tRNA-Val): null, systematic mutation set, SCD (0.67% Bacto-yeast nitrogen base w/o amino acids 2% gluc PMID:24453985
- YNCK0008W (tRNA-Ala): null, systematic mutation set, SCD (0.67% Bacto-yeast nitrogen base w/o amino acids 2% gluc PMID:24453985
- YNCG0031W (tRNA-Asn): null, systematic mutation set, SCD (0.67% Bacto-yeast nitrogen base w/o amino acids 2% gluc PMID:24453985
- YNCG0041W (tRNA-Lys): null, systematic mutation set, SCD (0.67% Bacto-yeast nitrogen base w/o amino acids 2% gluc PMID:24453985
- YNCK0004W (tRNA-Leu): null, systematic mutation set, SCD (0.67% Bacto-yeast nitrogen base w/o amino acids 2% gluc PMID:24453985
- YNCN0004W (tRNA-Thr): null, systematic mutation set, SCD (0.67% Bacto-yeast nitrogen base w/o amino acids 2% gluc PMID:24453985
- EMT4 (tRNA-Met): null, systematic mutation set, SCD (0.67% Bacto-yeast nitrogen base w/o amino acids 2% gluc PMID:24453985
- SOE1 (tRNA-Glu): null, systematic mutation set, SCD (0.67% Bacto-yeast nitrogen base w/o amino acids 2% gluc PMID:24453985
- SUP19 (tRNA-Ser): null, systematic mutation set, SCD (0.67% Bacto-yeast nitrogen base w/o amino acids 2% gluc PMID:24453985
- YNCD0016C (tRNA-Gln): null, systematic mutation set, SCD (0.67% Bacto-yeast nitrogen base w/o amino acids 2% gluc PMID:24453985
- YNCB0013W (tRNA-Gln): null, systematic mutation set, SCD (0.67% Bacto-yeast nitrogen base w/o amino acids 2% gluc PMID:24453985
- YNCL0036C (tRNA-Val): null, systematic mutation set, SCD (0.67% Bacto-yeast nitrogen base w/o amino acids 2% gluc PMID:24453985
- SUF5 (tRNA-Gly): null, systematic mutation set, SCD (0.67% Bacto-yeast nitrogen base w/o amino acids 2% gluc PMID:24453985
- YNCD0009W (tRNA-Gln): null, systematic mutation set, SCD (0.67% Bacto-yeast nitrogen base w/o amino acids 2% gluc PMID:24453985
- YNCM0027W (tRNA-Leu): null, systematic mutation set, SCD (0.67% Bacto-yeast nitrogen base w/o amino acids 2% gluc PMID:24453985
- YNCL0007W (tRNA-Arg): null, systematic mutation set, SCD (0.67% Bacto-yeast nitrogen base w/o amino acids 2% gluc PMID:24453985
- YNCL0034W (tRNA-Leu): null, systematic mutation set, SCD (0.67% Bacto-yeast nitrogen base w/o amino acids 2% gluc PMID:24453985
- YNCF0008C (tRNA-Gly): null, systematic mutation set, SCD (0.67% Bacto-yeast nitrogen base w/o amino acids 2% gluc PMID:24453985
- YNCP0010W (tRNA-Lys): null, systematic mutation set, SCD (0.67% Bacto-yeast nitrogen base w/o amino acids 2% gluc PMID:24453985
- SUF10 (tRNA-Pro): null, systematic mutation set, SCD (0.67% Bacto-yeast nitrogen base w/o amino acids 2% gluc PMID:24453985
- YNCI0011W (tRNA-Glu): null, systematic mutation set, SCD (0.67% Bacto-yeast nitrogen base w/o amino acids 2% gluc PMID:24453985
- SUF16 (tRNA-Gly): null, systematic mutation set, SCD (0.67% Bacto-yeast nitrogen base w/o amino acids 2% gluc PMID:24453985
- YNCL0032C (tRNA-Leu): null, systematic mutation set, SCD (0.67% Bacto-yeast nitrogen base w/o amino acids 2% gluc PMID:24453985
- SUF6 (tRNA-Gly): null, systematic mutation set, SCD (0.67% Bacto-yeast nitrogen base w/o amino acids 2% gluc PMID:24453985
- YNCG0005W (tRNA-Lys): null, systematic mutation set, SCD (0.67% Bacto-yeast nitrogen base w/o amino acids 2% gluc PMID:24453985
- YNCM0029C (tRNA-Val): null, systematic mutation set, SCD (0.67% Bacto-yeast nitrogen base w/o amino acids 2% gluc PMID:24453985
- YNCE0012W (tRNA-Glu): null, systematic mutation set, SCD (0.67% Bacto-yeast nitrogen base w/o amino acids 2% gluc PMID:24453985
- YNCP0017C (tRNA-Lys): null, systematic mutation set, SCD (0.67% Bacto-yeast nitrogen base w/o amino acids 2% gluc PMID:24453985
- YNCL0009C (tRNA-Gln): null, systematic mutation set, SCD (0.67% Bacto-yeast nitrogen base w/o amino acids 2% gluc PMID:24453985
- YNCC0008W (tRNA-Met): null, systematic mutation set, SCD (0.67% Bacto-yeast nitrogen base w/o amino acids 2% gluc PMID:24453985
- YNCG0040C (tRNA-Leu): null, systematic mutation set, SCD (0.67% Bacto-yeast nitrogen base w/o amino acids 2% gluc PMID:24453985
- EMT1 (tRNA-Met): null, systematic mutation set, SCD (0.67% Bacto-yeast nitrogen base w/o amino acids 2% gluc PMID:24453985
- YNCM0018C (tRNA-Ala): null, systematic mutation set, SCD (0.67% Bacto-yeast nitrogen base w/o amino acids 2% gluc PMID:24453985
- YNCB0011C (tRNA-Val): null, systematic mutation set, SCD (0.67% Bacto-yeast nitrogen base w/o amino acids 2% gluc PMID:24453985
- YNCG0009C (tRNA-Trp): null, systematic mutation set, SCD (0.67% Bacto-yeast nitrogen base w/o amino acids 2% gluc PMID:24453985
- YNCG0039W (tRNA-Gly): null, systematic mutation set, SCD (0.67% Bacto-yeast nitrogen base w/o amino acids 2% gluc PMID:24453985
- SUP56 (tRNA-Leu): null, systematic mutation set, SCD (0.67% Bacto-yeast nitrogen base w/o amino acids 2% gluc PMID:24453985
- YNCE0009C (tRNA-Lys): null, systematic mutation set, SCD (0.67% Bacto-yeast nitrogen base w/o amino acids 2% gluc PMID:24453985
- YNCL0001W (tRNA-Pro): null, systematic mutation set, SCD (0.67% Bacto-yeast nitrogen base w/o amino acids 2% gluc PMID:24453985
- YNCC0010C (tRNA-Gln): null, systematic mutation set, SCD (0.67% Bacto-yeast nitrogen base w/o amino acids 2% gluc PMID:24453985
- YNCL0049C (tRNA-Leu): null, systematic mutation set, SCD (0.67% Bacto-yeast nitrogen base w/o amino acids 2% gluc PMID:24453985
- YNCG0046W (tRNA-Thr): null, systematic mutation set, SCD (0.67% Bacto-yeast nitrogen base w/o amino acids 2% gluc PMID:24453985
- EMT5 (tRNA-Met): null, systematic mutation set, SCD (0.67% Bacto-yeast nitrogen base w/o amino acids 2% gluc PMID:24453985
- YNCL0047W (tRNA-Lys): null, systematic mutation set, SCD (0.67% Bacto-yeast nitrogen base w/o amino acids 2% gluc PMID:24453985
- YNCH0003C (tRNA-Thr): null, systematic mutation set, SCD (0.67% Bacto-yeast nitrogen base w/o amino acids 2% gluc PMID:24453985
- YNCL0044W (tRNA-Glu): null, systematic mutation set, SCD (0.67% Bacto-yeast nitrogen base w/o amino acids 2% gluc PMID:24453985
- YNCE0008C (tRNA-Gln): null, systematic mutation set, SCD (0.67% Bacto-yeast nitrogen base w/o amino acids 2% gluc PMID:24453985
- YNCN0020C (tRNA-Leu): null, systematic mutation set, SCD (0.67% Bacto-yeast nitrogen base w/o amino acids 2% gluc PMID:24453985
- YNCK0021W (tRNA-Lys): null, systematic mutation set, SCD (0.67% Bacto-yeast nitrogen base w/o amino acids 2% gluc PMID:24453985
- YNCP0004C (tRNA-Glu): null, systematic mutation set, SCD (0.67% Bacto-yeast nitrogen base w/o amino acids 2% gluc PMID:24453985
- YNCM0023C (tRNA-Val): null, systematic mutation set, SCD (0.67% Bacto-yeast nitrogen base w/o amino acids 2% gluc PMID:24453985
- SUF1 (tRNA-Gly): null, systematic mutation set, SCD (0.67% Bacto-yeast nitrogen base w/o amino acids 2% gluc PMID:24453985
- SUP54 (tRNA-Leu): null, systematic mutation set, SCD (0.67% Bacto-yeast nitrogen base w/o amino acids 2% gluc PMID:24453985
- SUF4 (tRNA-Gly): null, systematic mutation set, SCD (0.67% Bacto-yeast nitrogen base w/o amino acids 2% gluc PMID:24453985
- YNCG0028W (tRNA-Leu): null, systematic mutation set, SCD (0.67% Bacto-yeast nitrogen base w/o amino acids 2% gluc PMID:24453985
- YNCI0004W (tRNA-Glu): null, systematic mutation set, SCD (0.67% Bacto-yeast nitrogen base w/o amino acids 2% gluc PMID:24453985
- YNCO0031W (tRNA-Pro): null, systematic mutation set, SCD (0.67% Bacto-yeast nitrogen base w/o amino acids 2% gluc PMID:24453985
- HSX1 (tRNA-Arg): null, systematic mutation set, SCD (0.67% Bacto-yeast nitrogen base w/o amino acids 2% gluc PMID:24453985
- YNCD0003W (tRNA-Lys): null, systematic mutation set, SCD (0.67% Bacto-yeast nitrogen base w/o amino acids 2% gluc PMID:24453985
- YNCN0017W (tRNA-Asn): null, systematic mutation set, SCD (0.67% Bacto-yeast nitrogen base w/o amino acids 2% gluc PMID:24453985
- YNCL0039W (tRNA-Ser): null, systematic mutation set, SCD (0.67% Bacto-yeast nitrogen base w/o amino acids 2% gluc PMID:24453985
- YNCP0011C (tRNA-Phe): null, systematic mutation set, SCD (0.67% Bacto-yeast nitrogen base w/o amino acids 2% gluc PMID:24453985
- YNCK0017W (tRNA-Arg): null, systematic mutation set, SCD (0.67% Bacto-yeast nitrogen base w/o amino acids 2% gluc PMID:24453985
- SUF20 (tRNA-Gly): null, systematic mutation set, SCD (0.67% Bacto-yeast nitrogen base w/o amino acids 2% gluc PMID:24453985
- SUP7 (tRNA-Tyr): null, systematic mutation set, SCD (0.67% Bacto-yeast nitrogen base w/o amino acids 2% gluc PMID:24453985
- YNCP0019W (tRNA-Asn): null, systematic mutation set, SCD (0.67% Bacto-yeast nitrogen base w/o amino acids 2% gluc PMID:24453985
- YNCB0012W (tRNA-Leu): null, systematic mutation set, SCD (0.67% Bacto-yeast nitrogen base w/o amino acids 2% gluc PMID:24453985
- SUF9 (tRNA-Pro): null, systematic mutation set, SCD (0.67% Bacto-yeast nitrogen base w/o amino acids 2% gluc PMID:24453985
- YNCK0007W (tRNA-Lys): null, systematic mutation set, SCD (0.67% Bacto-yeast nitrogen base w/o amino acids 2% gluc PMID:24453985
